Organism: Homo sapiens
Source: Enrichr library Genome Browser PWMs
Set type: genes with a predicted binding motif of a transcription factor near the promoter
Resource: http://hgdownload.cse.ucsc.edu/goldenPath/hg18/database/

Genes (292):
MAMDC2, RAB10, ECHDC2, RPS6KL1, PTCHD1, SPSB3, ZC3H11D, FAM241A, LOC283932, GGT6, TAT, SLIT3, TMCC1, RNF112, PELO, POU2F1, MGC14276, TMPO, RTN2, RNF113A, UBE2D3, ACTG2, LOC138046, STMN1, LOC55580,
LRRTM4, NT5C3B, NSG2, YRDC, LONRF3, TMEM204, WNT8B, NDUFA1, ELAVL4, MTF2, HOXA6, GPR37L1, STK36, SNHG29, EML4, CELF3, MAB21L2, CNTLN, TMEM132E-DT, LIX1L, PI16, GSK3B, STC1, ATXN1, SLC38A11,
WRN, NEUROD6, FBXL19, KLF5, SAG, RRP36, KANSL3, DCX, GDF7, BMPR2, RIT2, SHFM3, JPH1, SUPT4H1, VIP, CDK2, DACT1, PCF11, HRH3, UTS2, CLVS1, SSTR1, TGFBR1, DPYSL2, LMO4,
EMID1, LOC339967, SELL, PDZD9, MRTFA, CDC42EP3, ZNF462, PPP1R10, ELMO1, SERTAD4, STAG1, HOXB13, EIF4G1, SBSPON, RNF25, BHLHE40, EYA1, PURG, LIX1, KDM3B, MECOM, USP49, SNCA, LINC01465, NUBP2,
DMBT1, ANKRD17, PAK1IP1, CDH10, HOXB6, MAPK3, WNT2B, WDR5B, ACKR1, OGDHL, TENT5A, TSHZ2, LOC389792, ADCY6, SLN, C22orf31, UBA5, PTK6, RAB6A, FBXO8, NYX, VWA5B1, ZNF366, BTBD3, VWF,
VGF, LPL, GPR173, NGEF, RBMS3, TC2N, ZSWIM8, TAL2, NOG, XKRX, LOC113251, ELP4, CBFA2T2, GLRA1, STAU1, GOLGA7, DDIT4L, TAF10, SFXN3, PLP2, SOX5, PPP2R2C, PAN2, ZDHHC1, TENM1,
ANGPTL6, CREB5, LOC124842, LRMDA, LMO2, ELAVL2, ST13P4, USP51, EPHB6, PURA, LHX1, MMP14, RBM33, LMO3, DLX5, IL11RA, ARHGAP6, SLC12A8, NR2F2, LY86, LEMD1, ZFP36L1, COL12A1, GRHL3, UBE2E1,
EXOSC6, HSD11B1, CTDSPL2, RWDD1, AMMECR1L, HYPK, BCL11A, TPGS1, NRG1, STX18, ITGA1, DMTN, ZBTB18, MYH4, UBTD2, EDN1, FZD1, CDK2AP1, GNL3LP1, RSPO2, NFATC2, LCP2, DCHS2, ARMCX1, SLC15A2,
NKAIN3, DLC1, AGR3, GPR19, CALM1, DCDC1, ASH1L, BBS12, HAS2, PRKCH, POLA1, ELK4, PHF3, CLC, CPLANE1, IL1RAPL1, FLJ44955, MUSK, LOC91181, SPOP, BAMBI, DVL3, CTNNA3, RAG2, LGI1,
BEST2, C10orf71, CNOT12, ACAD11, LAPTM4A, CALD1, ABLIM1, MYL1, CEP44, NRK, C7, MEF2C, GRIN2D, LBHD1, PKD1-LIKE, XCR1, RCOR2, FERD3L, NKX2-3, PHYHIP, WNT9A, DMD, ANK1, ECD, MYH6,
ADAM11, PMEL, TFDP2, NEUROG2, SEPTIN4, COL27A1, RUNX1T1, FLJ39779, SLC25A12, MBNL1, NCDN, STAT5B, KLHL10, PWWP2B, ALPK2, MRPS18B, CREB3L2, ZFHX3, NUB1, EP300, COMMD1, ATP6V1G3, IMMP1L, SYT14L, ITGB1BP2,
MYT1, HOXC6, CXXC5, C1orf122, ODAPH, EBF2, FBXL14, FLJ44313, OFCC1, PTMS, FAM91A1, PPP6R3, C2CD2L, SV2A, FER1L6-AS1, PIANP, DUSP5

Gene set: V$HAND1E47 01
